muscimol
Homo sapiens, DSigDB

Evidence: text mining of abstracts

Genes named with it (9):
- SLC6A3 (solute carrier family 6 member 3): PMID 21957226, 22504146, 20451539, 21050281, 20884763, 22016546
- SLC25A20 (solute carrier family 25 member 20): PMID 24329896, 24348338, 22836256, 22100445, 22546523, 23098796
- ACIN1 (apoptotic chromatin condensation inducer 1): PMID 22492053, 21414101, 24062084, 23758059, 24211652
- AGT (angiotensinogen): PMID 22405726, 21893164, 21925574, 21700270, 24374079, 24324037
- POMC (proopiomelanocortin): PMID 19879859, 19923355, 23812764, 23933156, 24211652
- GAD2 (glutamate decarboxylase 2): PMID 22160352, 20832408, 23852644, 21883003, 21331373, 19949321
- HTR4 (5-hydroxytryptamine receptor 4): PMID 21976495, 20398735, 21610139, 19737581, 23933156, 20153670
- CA3 (carbonic anhydrase 3): PMID 19739248, 22546523, 23966912, 21890116, 21044903, 24259680
- NONO (non-POU domain containing octamer binding): PMID 22457508, 21596094, 23039920, 24103391, 21532213
